Organism: Homo sapiens
Source: Harmonizome dataset GeneSigDB Published Gene Signatures
Set type: PubMedID
Association: gene-PubMedID associations by PubMedID of publication reporting gene signature
Measurement: association by data aggregation

Genes (8):
PAWR, PON2, TPM1, ARF5, EIF4EBP1, TRIM22, DEF6, GALNT3

Set: 15613351-Figure2
Study: PMID:15613351
Link: http://genesigdb.org/genesigdb/signaturedetail.jsp?signatureId=15613351-Figure2
